Organism: Caenorhabditis elegans
Source: Alliance of Genome Resources curated wild-type expression

Genes expressed here (35):
- mab-5 (Homeobox protein mab-5): (Nematoda Life Stage, in situ reporter) PMID:35226663; (L4 larva Ce, in situ reporter) PMID:32814896
- nsy-7 (Transcription factor nsy-7): (L4 larva Ce, in situ reporter) PMID:32814896
- unc-129 (BMP-like protein unc-129): (larva Ce, in situ reporter) PMID:28677525; (adult Ce, in situ reporter) PMID:28677525; 2 more
- crim-1 (Cysteine-rich motor neuron 1 protein;Cysteine-rich motor neuron 1 protein-like): (Nematoda Life Stage, in situ reporter) PMID:17869238
- unc-8 (Degenerin unc-8): (Nematoda Life Stage, in situ reporter) PMID:33378642
- dbl-1 (Protein dbl-1): (Nematoda Life Stage, in situ reporter) PMID:9847238
- ace-2 (Carboxylic ester hydrolase): (Nematoda Life Stage, in situ reporter) PMID:26705699
- zfh-2 (Zinc Finger and Homeobox;Zinc finger homeobox protein 4;Zinc finger protein): (L4 larva Ce, expression assay) PMID:32814896
- ceh-38 (Homeobox protein ceh-38;One cut domain family member): (L4 larva Ce, in situ reporter) PMID:32814896
- ceh-30 (Homeobox protein ceh-30): (L4 larva Ce, in situ reporter) PMID:32814896
- ceh-13 (Homeobox protein ceh-13): (L4 larva Ce, in situ reporter) PMID:32814896
- acr-2 (Acetylcholine receptor subunit beta-type acr-2): (Nematoda Life Stage, in situ reporter) PMID:33378642
- ceh-21 (Homeobox protein ceh-21): (L4 larva Ce, in situ reporter) PMID:32814896
- unc-17 (Vesicular acetylcholine transporter unc-17): (Nematoda Life Stage, in situ reporter) PMID:26705699
- ceh-100 (Homeobox domain-containing protein): (L4 larva Ce, expression assay) PMID:32814896
- ceh-48 (One cut domain family member): (L4 larva Ce, in situ reporter) PMID:32814896
- ceh-18 (Homeobox protein ceh-18;POU domain protein): (L4 larva Ce, in situ reporter) PMID:32814896
- unc-4 (Homeobox protein unc-4): (L4 larva Ce, expression assay) PMID:32814896
- ceh-89 (Homeodomain-only protein): (L4 larva Ce, expression assay) PMID:32814896
- ceh-39 (Homeobox protein ceh-39): (L4 larva Ce, in situ reporter) PMID:32814896
- lin-39 (Homeobox protein lin-39): (Nematoda Life Stage, expression assay) PMID:31902393
- ceh-74 (Homeobox domain-containing protein): (L4 larva Ce, in situ reporter) PMID:32814896
- coq-8 (Atypical kinase coq-8, mitochondrial): (Nematoda Life Stage, in situ reporter) PMID:16412698
- unc-62 (Homeobox protein unc-62): (L4 larva Ce, in situ reporter) PMID:32814896
- ceh-82 (Homeobox domain-containing protein): (L4 larva Ce, in situ reporter) PMID:32814896
- ceh-20 (Homeobox protein ceh-20): (L4 larva Ce, expression assay) PMID:32814896
- ceh-88 (Homeobox domain-containing protein): (L4 larva Ce, in situ reporter) PMID:32814896
- cho-1 (High-affinity choline transporter 1): (Nematoda Life Stage, in situ reporter) PMID:26705699
- unc-53 (Adapter protein unc-53;Calponin-homology (CH) domain-containing protein): (Nematoda Life Stage, in situ reporter) PMID:12091307
- ceh-58 (Homeobox domain-containing protein): (L4 larva Ce, expression assay) PMID:32814896
- exc-7 (RRM domain-containing protein): (newly molted young adult hermaphrodite Ce, expression assay) PMID:32550450
- lin-41 (Protein lin-41): (Nematoda Life Stage, expression assay) PMID:35622497
- ceh-41 (Homeobox domain-containing protein): (L4 larva Ce, in situ reporter) PMID:32814896
- cfi-1 (AT-rich interactive domain-containing protein cfi-1): (Nematoda Life Stage, in situ reporter) PMID:28677525
- ceh-44 (Homeobox protein cut-like ceh-44): (L4 larva Ce, expression assay) PMID:32814896

Structure: DA6
Ventral cord motor neurons, innervate dorsal muscles
Identifier: WBbt:0004861
Parent terms: is a DA neuron; is a ventral cord neuron
